Organism: Homo sapiens
Source: ChIP-Atlas target genes
Method: ChIP-seq peaks within 1 kb of the transcription start site, averaged over public experiments; at most 1,000 genes are listed

Genes ranked by mean peak score (5):
- CENPA (centromere protein A)
- SLC35E2A (solute carrier family 35 member E2A (pseudogene))
- MTRNR2L2 (MT-RNR2 like 2 (pseudogene))
- TAF15 (TATA-box binding protein associated factor 15)
- ULK4 (unc-51 like kinase 4)

Factor: CENPC (centromere protein C)
